microRNA set: TMEFF1
Species: Homo sapiens
Database: miEAA, NPInter mature

microRNAs (64):
hsa-miR-101-3p, hsa-miR-10a-3p, hsa-miR-1207-3p, hsa-miR-1248, hsa-miR-126-3p, hsa-miR-1279, hsa-miR-132-3p, hsa-miR-1323, hsa-miR-136-3p, hsa-miR-138-2-3p, hsa-miR-146a-3p, hsa-miR-153-3p, hsa-miR-16-2-3p, hsa-miR-181a-3p, hsa-miR-181b-5p, hsa-miR-181c-3p, hsa-miR-181d-5p, hsa-miR-1910-5p, hsa-miR-195-3p, hsa-miR-203a-3p, hsa-miR-2052, hsa-miR-21-3p, hsa-miR-212-3p, hsa-miR-221-3p, hsa-miR-222-3p,
hsa-miR-26a-1-3p, hsa-miR-26a-2-3p, hsa-miR-302a-3p, hsa-miR-302b-3p, hsa-miR-302c-3p, hsa-miR-302d-3p, hsa-miR-3140-3p, hsa-miR-3142, hsa-miR-3143, hsa-miR-3145-3p, hsa-miR-3156-5p, hsa-miR-3160-3p, hsa-miR-342-3p, hsa-miR-377-3p, hsa-miR-4262, hsa-miR-448, hsa-miR-449b-3p, hsa-miR-455-3p, hsa-miR-493-3p, hsa-miR-505-3p, hsa-miR-544a, hsa-miR-548a-3p, hsa-miR-548b-3p, hsa-miR-548c-3p, hsa-miR-548e-3p,
hsa-miR-548f-3p, hsa-miR-548g-3p, hsa-miR-548o-3p, hsa-miR-556-3p, hsa-miR-586, hsa-miR-587, hsa-miR-590-3p, hsa-miR-593-3p, hsa-miR-606, hsa-miR-615-3p, hsa-miR-630, hsa-miR-633, hsa-miR-889-3p, hsa-miR-944
